Organism: Mus musculus
Source: Alliance of Genome Resources disease annotations
Evidence codes: IEA electronic annotation

Associated genes (1):
- Cyp27b1 (cytochrome P450, family 27, subfamily b, polypeptide 1): implicated via orthology, IEA based on CYP27B1 (Hsa), Cyp27b1 (Rno)

Disease: vitamin D-dependent rickets type 1A
A vitamin D-dependent rickets that is characterized by abnormally low levels of calcitriol and that has material basis in mutation in the gene encoding 25-hydroxyvitamin D3-1-alpha-hydroxylase (CYP27B1) on chromosome 12q13.
Identifier: DOID:0080886
Synonyms: 1-alpha, 25-hydroxyvitamin D3 deficiency, selective; 1-alpha-hydroxylase deficiency; 25-Hydroxycholecalciferol-1-Hydroxylase Deficiency; CYP27B1-RELATED CONDITION; PDDR1A; PDDR IA
Parent terms: is a autosomal recessive disease; is a vitamin D-dependent rickets
